Organism: Homo sapiens
Source: miEAA, miRPathDB GO Biological process mature

microRNAs (23):
- hsa-miR-429
- hsa-miR-196b-5p
- hsa-miR-126-3p
- hsa-miR-145-5p
- hsa-miR-135a-5p
- hsa-miR-200c-3p
- hsa-miR-203a-3p
- hsa-miR-29b-3p
- hsa-miR-744-5p
- hsa-miR-29c-3p
- hsa-miR-34a-3p
- hsa-miR-451a
- hsa-miR-199b-5p
- hsa-miR-574-3p
- hsa-miR-410-3p
- hsa-miR-140-5p
- hsa-miR-21-5p
- hsa-miR-199a-5p
- hsa-miR-223-3p
- hsa-miR-29a-3p
- hsa-miR-4693-5p
- hsa-miR-125a-5p
- hsa-miR-153-3p

microRNA set: renal tubule development
